structural constituent of chitin-based larval cuticle
Drosophila melanogaster, Gene Ontology annotations

The action of a molecule that contributes to the structural integrity of the chitin-based cuticle of a larva. An example of this is found in Drosophila melanogaster.

Identifier: GO:0008010
Parent terms: is a structural constituent of chitin-based cuticle
Aspect: molecular function
Evidence codes: IBA biological aspect of ancestor; IDA direct assay; ISM sequence model; ISS sequence or structural similarity; NAS non-traceable author statement

Genes annotated directly (105):
- Cpr78E (Cuticular protein 78E): enables, ISM PMID:17628275
- Ccp84Aa (Ccp84Aa): enables, ISM PMID:17628275
- Cpr49Ad (Cuticular protein 49Ad): enables, ISM PMID:17628275
- Cpr31A (Cuticular protein 31A): enables, ISM PMID:17628275
- Cpr56F (Cuticular protein 56F): enables, ISM PMID:17628275
- Cpr49Ag (Cuticular protein 49Ag): enables, ISM PMID:17628275
- Lcp65Ac (Lcp65Ac): enables, ISM PMID:17628275; ISS PMID:9383064
- Cpr51A (Cuticular protein 51A): enables, ISM PMID:17628275
- Cpr73D (Cuticular protein 73D): enables, ISM PMID:17628275
- Cpr92A (Cuticular protein 92A): enables, ISM PMID:17628275
- Cpr66D (Cuticular protein 66D): enables, ISM PMID:17628275
- CG13670 (uncharacterized protein): enables, ISM PMID:17628275
- Cpr65Ec (Cuticular protein 65Ec): enables, ISM PMID:17628275
- Cpr47Ef (Cuticular protein 47Ef): enables, ISM PMID:17628275
- Cpr47Ea (Cuticular protein 47Ea): enables, ISM PMID:17628275
- Cpr76Bd (Cuticular protein 76Bd): enables, ISM PMID:17628275
- Cpr65Ay (Cuticular protein 65Ay): enables, ISM PMID:17628275
- Cpr65Az (Cuticular protein 65Az): enables, ISM PMID:17628275
- Lcp65Ab1 (Lcp65Ab1): enables, IDA PMID:101231; IDA PMID:9654737; NAS PMID:9654737; ISM PMID:17628275
- Cpr65Aw (Cuticular protein 65Aw): enables, ISM PMID:17628275
- Cpr50Ca (Cuticular protein 50Ca): enables, ISM PMID:17628275
- Cpr60D (Cuticular protein 60D): enables, ISM PMID:17628275
- Cpr62Bc (Cuticular protein 62Bc): enables, ISM PMID:17628275
- Lcp3 (Larval cuticle protein 3): enables, IDA PMID:101231; IDA PMID:6168386; ISM PMID:17628275
- resilin (resilin): enables, ISM PMID:17628275
- Edg84A (Ecdysone-dependent gene 84A): enables, ISM PMID:17628275
- Cpr49Ah (Cuticular protein 49Ah): enables, ISM PMID:17628275
- Lcp9 (Larval cuticle protein 9): enables, NAS PMID:9654737; ISM PMID:17628275
- Cpr78Cb (Cuticular protein 78Cb): enables, ISM PMID:17628275
- Cpr97Ea (Cuticular protein 97Ea): enables, ISM PMID:17628275
- Ccp84Ae (Ccp84Ae): enables, ISM PMID:17628275
- Ccp84Ad (Ccp84Ad): enables, ISM PMID:17628275
- Cpr12A (Cuticular protein 12A): enables, ISM PMID:17628275
- Cpr64Aa (Cuticular protein 64Aa): enables, ISM PMID:17628275
- Ccp84Ab (Ccp84Ab): enables, ISM PMID:17628275
- Cpr30B (Cuticular protein 30B): enables, ISM PMID:17628275
- Cpr49Aa (Cuticular protein 49Aa): enables, ISM PMID:17628275
- Cpr57A (Cuticular protein 57A): enables, ISM PMID:17628275
- Cpr65Ax2 (Cuticular protein 65Ax2): enables, ISM PMID:17628275
- Cpr65Au (Cuticular protein 65Au): enables, ISM PMID:17628275
- Ccp84Af (Ccp84Af): enables, ISM PMID:17628275
- Cpr100A (Cuticular protein 100A): enables, ISM PMID:17628275
- Lcp65Ag3 (Larval cuticle protein): enables, ISM PMID:17628275
- Cpr23B (Cuticular protein 23B): enables, ISM PMID:17628275
- Cpr11B (Cuticular protein 11B): enables, ISM PMID:17628275
- Lcp65Ab2 (Lcp65Ab2): enables, IDA PMID:101231; IDA PMID:9654737
- Cpr47Eg (Cuticular protein 47Eg): enables, ISM PMID:17628275
- Cpr65Eb (Cuticular protein 65Eb): enables, ISM PMID:17628275
- Cpr30F (Cuticular protein 30F): enables, ISM PMID:17628275
- Cpr49Af (Cuticular protein 49Af): enables, ISM PMID:17628275
- Cpr49Ab (Cuticular protein 49Ab): enables, ISM PMID:17628275
- Cpr64Ac (Cuticular protein 64Ac): enables, ISM PMID:17628275
- Cpr78Cc (Cuticular protein 78Cc): enables, ISM PMID:17628275
- Cpr65Av (Cuticular protein 65Av): enables, ISM PMID:17628275
- Ccp84Ac (Ccp84Ac): enables, ISM PMID:17628275
- TwdlH (TweedleH): enables, IDA PMID:17075064; IBA
- TwdlF (TweedleF): enables, IDA PMID:17075064; IBA
- Cpr78Ca (Cuticular protein 78Ca): enables, ISM PMID:17628275
- Edg78E (Ecdysone-dependent gene 78E): enables, ISM PMID:17628275
- Cpr65Ax1 (Cuticular protein 65Ax1): enables, ISM PMID:17628275
- Cpr76Bc (Cuticular protein 76Bc): enables, ISM PMID:17628275
- Cpr76Ba (Cuticular protein 76Ba): enables, ISM PMID:17628275
- Lcp1 (Larval cuticle protein 1): enables, IDA PMID:101231; IDA PMID:6168386; ISM PMID:17628275
- Cpr72Eb (Cuticular protein 72Eb): enables, ISM PMID:17628275
- l(3)mbn (lethal (3) malignant blood neoplasm): enables, ISM PMID:17628275
- TwdlD (TweedleD): enables, IDA PMID:17075064; IBA
- Cpr62Ba (Cuticular protein 62Ba): enables, ISM PMID:17628275
- Cpr72Ec (Cuticular protein 72Ec): enables, ISM PMID:17628275
- Cpr47Ed (Cuticular protein 47Ed): enables, ISM PMID:17628275
- Lcp65Ad (Lcp65Ad): enables, ISM PMID:17628275; ISS PMID:9383064
- Ccp84Ag (Ccp84Ag): enables, ISM PMID:17628275
- Lcp65Af (Lcp65Af): enables, ISM PMID:17628275; ISS PMID:9383064
- obst-E (obstructor-E): enables, IDA PMID:28076349
- Cpr72Ea (Cuticular protein 72Ea): enables, ISM PMID:17628275
- Lcp2 (Larval cuticle protein 2): enables, IDA PMID:101231; IDA PMID:6168386; ISM PMID:17628275
- Cpr92F (Cuticular protein 92F): enables, ISM PMID:17628275
- Cpr47Eb (Cuticular protein 47Eb): enables, ISM PMID:17628275
- Cpr67B (Cuticular protein 67B): enables, ISM PMID:17628275
- Cpr66Cb (Cuticular protein 66Cb): enables, ISM PMID:17628275
- Cpr47Ee (Cuticular protein 47Ee): enables, ISM PMID:17628275
- Lcp4 (Larval cuticle protein 4): enables, IDA PMID:101231; ISM PMID:17628275
- Cpr76Bb (Cuticular protein 76Bb): enables, ISM PMID:17628275
- Cpr49Ae (Cuticular protein 49Ae): enables, ISM PMID:17628275
- Cpr67Fb (Cuticular protein 67Fb): enables, ISM PMID:17628275
- Cpr47Ec (Cuticular protein 47Ec): enables, ISM PMID:17628275
- Cpr35B (Cuticular protein 35B): enables, ISM PMID:17628275
- CG34461 (uncharacterized protein): enables, ISM PMID:17628275
- Cpr97Eb (Cuticular protein 97Eb): enables, ISM PMID:17628275
- Cpr5C (Cuticular protein 5C): enables, ISM PMID:17628275
- Cpr64Ab (Cuticular protein 64Ab): enables, ISM PMID:17628275
- Cpr49Ac (Cuticular protein 49Ac): enables, ISM PMID:17628275
- Lcp65Ag1 (Lcp65Ag1): enables, NAS PMID:9654737; ISM PMID:17628275
- Cpr67Fa2 (Cuticular protein 67Fa2): enables, ISM PMID:17628275
- Pcp (Pupal cuticle protein): enables, ISM PMID:17628275
- Lcp65Aa (Lcp65Aa): enables, ISM PMID:17628275; ISS PMID:9383064
- Cpr62Bb (Cuticular protein 62Bb): enables, ISM PMID:17628275
- Cpr64Ad (Cuticular protein 64Ad): enables, ISM PMID:17628275
- Cpr50Cb (Cuticular protein 50Cb): enables, ISM PMID:17628275
- CG34462 (uncharacterized protein): enables, ISM PMID:17628275
- Cpr67Fa1 (Cuticular protein 67Fa1): enables, ISM PMID:17628275
- Lcp65Ag2 (Lcp65Ag2): enables, ISM PMID:17628275
- Lcp65Ae (Lcp65Ae): enables, ISM PMID:17628275; ISS PMID:9383064
- Acp65Aa (Adult cuticle protein 65Aa): enables, ISM PMID:17628275
- Cpr65Ea (Cuticular protein 65Ea): enables, ISM PMID:17628275
- Cpr11A (Cuticular protein 11A): enables, ISM PMID:17628275

Genes annotated directly: enables, IBA (23):
- Tb (Tubby)
- Twdlalpha (Tweedlealpha)
- TwdlB (TweedleB)
- Twdlbeta (Tweedlebeta)
- TwdlC (TweedleC)
- TwdlE (TweedleE)
- TwdlG (TweedleG)
- TwdlJ (TweedleJ)
- TwdlK (TweedleK)
- TwdlL (TweedleL)
- TwdlM (TweedleM)
- TwdlN (TweedleN)
- TwdlO (TweedleO)
- TwdlP (TweedleP)
- TwdlQ (TweedleQ)
- TwdlR (TweedleR)
- TwdlS (TweedleS)
- TwdlT (TweedleT)
- TwdlV (TweedleV)
- TwdlW (TweedleW)
- TwdlX (TweedleX)
- TwdlY (TweedleY)
- TwdlZ (TweedleZ)
